Organism: Homo sapiens
Source: DisGeNET, all sources
Class: Disease or Syndrome

Score 0.3 or more (1):
STEAP3

Score 0.1 to 0.3 (10):
- SLC11A2 (solute carrier family 11 member 2)
- GATA1 (GATA binding protein 1)
- IREB2 (iron responsive element binding protein 2)
- TF (transferrin)
- IRX5 (iroquois homeobox 5)
- HYOU1 (hypoxia up-regulated 1)
- SF3B1 (splicing factor 3b subunit 1)
- TET2 (tet methylcytosine dioxygenase 2)
- ELMO2 (engulfment and cell motility 2)
- PUS1 (pseudouridine synthase 1)

Score below 0.1, mostly text-mined (5):
- ATRX (ATRX chromatin remodeler)
- HBA1 (hemoglobin subunit alpha 1)
- HBA2 (hemoglobin subunit alpha 2)
- ZNF148 (zinc finger protein 148)
- ARHGEF3 (Rho guanine nucleotide exchange factor 3)

Disease: Hypochromic anemia
UMLS: C0002884
